Organism: Homo sapiens
Source: miEAA, NPInter mature

microRNAs (84):
hsa-miR-141-3p, hsa-miR-30d-3p, hsa-miR-515-3p, hsa-miR-711, hsa-miR-22-3p, hsa-miR-362-3p, hsa-miR-424-3p, hsa-miR-4267, hsa-miR-497-3p, hsa-miR-142-3p, hsa-miR-20b-3p, hsa-miR-665, hsa-miR-4330, hsa-miR-766-3p, hsa-miR-326, hsa-miR-4320, hsa-miR-198, hsa-miR-648, hsa-miR-31-3p, hsa-miR-4303, hsa-miR-302f, hsa-miR-3157-5p, hsa-miR-542-3p, hsa-miR-103a-2-5p, hsa-miR-708-3p,
hsa-miR-505-3p, hsa-miR-15a-3p, hsa-miR-16-1-3p, hsa-miR-761, hsa-miR-324-3p, hsa-miR-1277-3p, hsa-miR-203a-3p, hsa-miR-4270, hsa-miR-1913, hsa-miR-549a-3p, hsa-miR-107, hsa-miR-543, hsa-miR-15b-3p, hsa-miR-330-3p, hsa-miR-1225-3p, hsa-miR-635, hsa-miR-24-2-5p, hsa-miR-760, hsa-miR-3137, hsa-miR-668-3p, hsa-miR-27a-3p, hsa-miR-21-3p, hsa-miR-624-3p, hsa-miR-1183, hsa-miR-644a,
hsa-miR-3143, hsa-miR-519e-3p, hsa-miR-374b-3p, hsa-miR-186-3p, hsa-miR-1255a, hsa-miR-1275, hsa-miR-767-3p, hsa-miR-224-3p, hsa-miR-874-3p, hsa-miR-3148, hsa-miR-3065-3p, hsa-miR-590-3p, hsa-miR-513b-5p, hsa-miR-337-3p, hsa-miR-943, hsa-miR-200a-3p, hsa-miR-4253, hsa-miR-4313, hsa-miR-2114-3p, hsa-miR-339-3p, hsa-miR-921, hsa-miR-361-3p, hsa-miR-146b-3p, hsa-miR-574-3p, hsa-miR-3170,
hsa-miR-571, hsa-miR-3134, hsa-miR-1255b-5p, hsa-miR-3125, hsa-miR-4323, hsa-miR-18a-3p, hsa-miR-185-3p, hsa-miR-4277, hsa-miR-195-3p

microRNA set: COPS7A
